Relations of Homo sapiens SYDE1 in curated interaction databases, through Pathway Commons

SYDE1 interacts with ACTR3 (BioGRID) [PMID 34079125]; AFDN (IntAct/BioGRID) [PMID 27173435]; AGAP1 (IntAct/BioGRID) [PMID 27173435]; ANKRD34A (IntAct/BioGRID) [PMID 27173435]; APBB1 (IntAct/BioGRID) [PMID 28514442, 32203420, 33961781]; APBB2 (BioGRID) [PMID 33961781]; APLP2 (BioGRID) [PMID 33961781]; APP (BioGRID) [PMID 33961781]; ARL14 (BioGRID) [PMID 35844135]; ATG16L1 (BioGRID) [PMID 37689310]; AZGP1 (BioGRID) [PMID 32203420]; C1orf35 (IntAct/BioGRID) [PMID 32203420]; CALM1 (BioGRID) [PMID 35271311]; CALM2 (BioGRID) [PMID 35271311]; CALM3 (BioGRID) [PMID 35271311]; CAMSAP2 (IntAct/BioGRID) [PMID 27173435]; CBY1 (IntAct/BioGRID) [PMID 27173435]; CDC25B (IntAct/BioGRID) [PMID 27173435]; CDC25C (IntAct/BioGRID) [PMID 27173435]; CDC42 (BioGRID) [PMID 31871319]; CDK16 (IntAct/BioGRID) [PMID 27173435]; CDK9 (IntAct/BioGRID) [PMID 32203420]; CGN (IntAct/BioGRID) [PMID 27173435]; DCLK1 (IntAct/BioGRID) [PMID 27173435]; DENND1A (IntAct/BioGRID) [PMID 27173435].
SYDE1 interacts with DENND4C (IntAct/BioGRID) [PMID 27173435]; DEPDC1B (IntAct/BioGRID) [PMID 27173435]; DSG1 (IntAct/BioGRID) [PMID 32203420]; EDC3 (IntAct/BioGRID) [PMID 27173435]; EIF4E2 (IntAct/BioGRID) [PMID 27173435]; FAM110A (IntAct/BioGRID) [PMID 27173435]; FAM110B (IntAct/BioGRID) [PMID 27173435]; FAM53C (IntAct/BioGRID) [PMID 27173435]; GAB2 (IntAct/BioGRID) [PMID 27173435]; GIGYF1 (IntAct/BioGRID) [PMID 27173435]; HDAC4 (IntAct/BioGRID) [PMID 27173435]; HMGA2 (IntAct/BioGRID) [PMID 32203420]; HNRNPH1 (BioGRID) [PMID 26760575]; HSPE1 (BioGRID) [PMID 32203420]; KCTD3 (IntAct/BioGRID) [PMID 27173435]; KIF13B (IntAct/BioGRID) [PMID 27173435]; KIF1C (IntAct/BioGRID) [PMID 27173435]; KLHDC2 (IntAct/BioGRID) [PMID 28514442, 33961781]; KLHL22 (BioGRID) [PMID 33961781]; KPNA2 (BioGRID) [PMID 32203420]; KPRP (IntAct/BioGRID) [PMID 32203420]; KSR1 (IntAct/BioGRID) [PMID 27173435]; LIMA1 (IntAct/BioGRID) [PMID 27173435]; LRFN1 (IntAct/BioGRID) [PMID 27173435]; LURAP1 (BioGRID) [PMID 33961781].
SYDE1 interacts with MAD2L2 (BioGRID) [PMID 30022168]; MAGI1 (IntAct/BioGRID) [PMID 27173435]; MAP3K21 (IntAct/BioGRID) [PMID 27173435]; MAPKAP1 (IntAct/BioGRID) [PMID 27173435]; MAST3 (IntAct/BioGRID) [PMID 27173435]; MELK (IntAct/BioGRID) [PMID 27173435]; NADK (IntAct/BioGRID) [PMID 27173435]; NAV1 (IntAct/BioGRID) [PMID 27173435]; NF1 (IntAct/BioGRID) [PMID 27173435]; NUDT21 (IntAct/BioGRID) [PMID 32203420]; OCLN (BioGRID) [PMID 34079125]; PHF6 (IntAct/BioGRID) [PMID 32203420]; PHLDB2 (IntAct/BioGRID) [PMID 27173435]; PLEKHA5 (IntAct/BioGRID) [PMID 27173435]; PLEKHA7 (IntAct/BioGRID) [PMID 27173435]; POLR2A (IntAct/BioGRID) [PMID 28514442, 33961781]; POLR2D (IntAct/BioGRID) [PMID 28514442, 33961781]; POLR2I (IntAct/BioGRID) [PMID 28514442, 33961781]; POLR2J (IntAct/BioGRID) [PMID 28514442, 33961781]; PPM1H (IntAct/BioGRID) [PMID 27173435]; PRDX2 (BioGRID) [PMID 32203420]; PRNP (BioGRID) [PMID 36543142]; PRSS2 (IntAct/BioGRID) [PMID 32203420]; PTPN14 (IntAct/BioGRID) [PMID 27173435]; PYCR1 (IntAct/BioGRID) [PMID 32203420].
SYDE1 interacts with PYCR2 (IntAct/BioGRID) [PMID 32203420]; RAB3IP (IntAct/BioGRID) [PMID 27173435]; RAC1 (BioGRID) [PMID 31871319]; RAC2 (BioGRID) [PMID 31871319]; RAC3 (BioGRID) [PMID 31871319]; RASAL2 (IntAct/BioGRID) [PMID 27173435]; RBM25 (IntAct/BioGRID) [PMID 32203420]; RHOF (BioGRID) [PMID 31871319]; RHOJ (BioGRID) [PMID 31871319]; RHOQ (BioGRID) [PMID 31871319]; RIF1 (BioGRID) [PMID 32203420]; RPAP2 (IntAct/BioGRID) [PMID 28514442, 33961781]; RPH3A (BioGRID) [PMID 33961781]; RTKN (IntAct/BioGRID) [PMID 27173435]; SH3BP4 (IntAct/BioGRID) [PMID 27173435]; SH3KBP1 (BioGRID) [PMID 19531213, 33961781]; SH3PXD2A (IntAct/BioGRID) [PMID 27173435]; SIPA1L1 (IntAct/BioGRID) [PMID 27173435]; SRGAP2 (IntAct/BioGRID) [PMID 27173435]; SRSF12 (IntAct/BioGRID) [PMID 27173435]; TBC1D25 (IntAct/BioGRID) [PMID 27173435]; TESK2 (IntAct/BioGRID) [PMID 27173435]; TIAM1 (IntAct/BioGRID) [PMID 27173435]; TRIM67 (BioGRID) [PMID 36215168]; TYW3 (IntAct/BioGRID) [PMID 28514442, 33961781].
SYDE1 interacts with USP21 (IntAct/BioGRID) [PMID 27173435]; WDR33 (BioGRID) [PMID 32203420]; XPO1 (BioGRID) [PMID 26673895]; XRN2 (BioGRID) [PMID 32203420]; YWHAB (IntAct/BioGRID) [PMID 36931259]; YWHAE (IntAct/BioGRID) [PMID 35271311, 36931259]; YWHAG (IntAct/BioGRID) [PMID 36931259]; YWHAH (IntAct/BioGRID) [PMID 36931259]; YWHAQ (IntAct/BioGRID) [PMID 36931259]; ZBTB21 (IntAct/BioGRID) [PMID 27173435]; ZNF638 (IntAct/BioGRID) [PMID 27173435].